Organism: Pseudomonas aeruginosa PAO1
Source: iModulonDB, dataset precise411
Method: independent component analysis of an RNA expression compendium
Expression variance explained: 0.43%

Member genes:
- oprH (PA1178): PhoP/Q and low Mg2+ inducible outer membrane protein H1 [Cell wall/membrane/envelope biogenesis]
- phoP (PA1179): two-component response regulator PhoP [Transcription]
- phoQ (PA1180): two-component sensor PhoQ [Signal transduction mechanisms]
- PA1343: hypothetical protein
- PA2358: hypothetical protein
- arnB (PA3552): UDP-4-amino-4-deoxy-L-arabinose--oxoglutarate aminotransferase [Cell wall/membrane/envelope biogenesis]
- arnC (PA3553): undecaprenyl-phosphate 4-deoxy-4-formamido-L-arabinose transferase [Cell wall/membrane/envelope biogenesis]
- arnA (PA3554): bifunctional UDP-glucuronic acid decarboxylase/UDP-4-amino-4-deoxy-L-arabinose formyltransferase [Lipid transport and metabolism]
- arnD (PA3555): 4-deoxy-4-formamido-L-arabinose-phosphoundecaprenol deformylase ArnD [Carbohydrate transport and metabolism]
- arnT (PA3556): 4-amino-4-deoxy-L-arabinose lipid A transferase [Cell wall/membrane/envelope biogenesis]
- arnE (PA3557): 4-amino-4-deoxy-L-arabinose-phosphoundecaprenol flippase subunit ArnE [Intracellular trafficking, secretion, and vesicular transport]
- arnF (PA3558): 4-amino-4-deoxy-L-arabinose-phosphoundecaprenol flippase subunit ArnF [Intracellular trafficking, secretion, and vesicular transport]
- PA3559: nucleotide sugar dehydrogenase [Cell wall/membrane/envelope biogenesis]
- PA4359: ferrous iron transporter A [Inorganic ion transport and metabolism]
- PA4773: hypothetical protein [Amino acid transport and metabolism]
- PA4774: hypothetical protein [Amino acid transport and metabolism]
- PA4775: hypothetical protein
- pmrA (PA4776): two-component regulator system response regulator PmrA [Signal transduction mechanisms]
- pmrB (PA4777): two-component regulator system signal sensor kinase PmrB [Signal transduction mechanisms]
- PA4782: hypothetical protein

iModulon: PmrA iModulon
Regulator: PmrA
Function: Polymyxins resistance
Category: Antibiotic Resistance
Overlap with the known regulon: precision 35%, recall 100%
